MSTO211H
Homo sapiens, Harmonizome dataset CCLE Cell Line Gene CNV Profiles

Human mesothelioma cell line; established from the pleural effusion of a 62-year-old Caucasian man with mesothelioma (malignant biphasic) who did not have any prior therapy. (BRENDA Tissue and Enzyme Source Ontology, BTO_0002425)

Set type: cell line
Association: gene-cell line associations by copy number variation of gene across cell lines
Measurement: copy number variation by microarray

High copy number (316):
CASC16, GNAO1-AS1, LOC283856, MIR3935, COQ9, POLR2C, CCDC102A, DOK4, ADGRG5, CCL17, CIAPIN1, CX3CL1, CCL22, KIFC3, DRC7, KATNB1, ADGRG3, ADGRG1, MIR1208, MIR1207, USB1, ZNF319, MMP15, CFAP263, SETD6,
GOT2, NDRG4, GINS3, SPMIP8, CFAP20, SNORA50A, SNORA46, SLC38A7, CNGB1, GUSBP3, CPNE2, SLC12A3, CETP, HERPUD1, NLRC5, MT3, MT4, NUDT21, OGFOD1, BBS2, AMFR, MT1DP, MT1JP, MT1M, MT2A,
MT1L, MT1E, MT1A, MT1B, MT1F, MT1IP, MT1H, MT1X, MT1G, PRSS54, PSME3IP1, GNAO1, ZNF19, CHST4, MARVELD3, ZNF23, CMTR2, TAT, ZNF821, ATXN1L, IST1, SNORA70D, PHLPP2, DHODH, PKD1L3,
PMFBP1, SNORD71, CALB2, AP1G1, TOX3, CLEC18A, ARL2BP, RSPRY1, TMEM208, FBXL9P, HSF4, EXOC3L1, MATCAP1, NOL3, FBXL8, TRADD, MIR328, E2F4, B3GNT9, ELMO3, PHAF1, CES5A, PLLP, CDH8, CDH11,
SLC9A5, FHOD1, PLEKHG4, CSNK2A2, CNOT1, UTP4, MIR140, SNTB2, MIR138-2, NUP93, WWP2, NQO1, NOB1, FCSK, DDX19B, LOC100506083, DDX19A, ST3GAL2, EXOSC6, AARS1, SALL1, TXNL4B, DHX38, LOC643802, AKTIP,
LOC100506172, HCCAT5, HPR, HP, CRNDE, IRX5, IRX3, ENKD1, C16orf86, GFOD2, SLC12A4, DPEP3, DPEP2, DDX28, ZFP90, CTRL, CDH3, ZFHX3, CHTF8, HAS3, CDH1, TANGO6, IRX6, MMP2, CIAO2B,
CES3, CES2, CES4A, CA7, CDH16, RRAD, PDP2, CBFB, HEATR3, CNEP1R1, MIR1206, C16orf78, CBLN1, THAP11, NUTF2, NRN1L, EDC4, PSKH1, CENPT, TSNAXIP1, APOOP5, AGRP, RIPOR1, SLC7A6OS, PLA2G15,
SLC7A6, SMPD3, NFATC3, PRMT7, ESRP2, GLG1, HSD11B2, VPS4A, TMED6, NIP7, PDF, COG8, TERF2, CYB5B, MIR1538, NFAT5, ZFP1, CTRB2, LDHD, TPPP3, KCTD19, ZDHHC1, RPGRIP1L, SMG1P7, PSMD7,
LINC02911, LINC00919, ACD, PARD6A, DUS2, CARMIL2, PSMB10, LCAT, CTCF, SNORD111, COG4, SNORD111B, LINC00922, CAPNS2, LPCAT2, NAE1, FTO, MIR1205, N4BP1, RANBP10, BRD7, ADCY7, SNX20, NOD2, CYLD,
WDR59, GABARAPL2, TERF2IP, KARS1, ADAT1, TMEM170A, CHST6, RFWD3, NKD1, MLKL, FA2H, ATP6V0D1, CFDP1, LINC00920, CDH5, BEAN1, TK2, ZNRF1, MTSS2, VAC14-AS1, IL34, VAC14, LRRC36, CHD9, ARHGEF10,
SLC6A2, CES1P2, TERB1, TENT4B, LOC100507577, SIAH1, LONP2, CTRB1, BCAR1, CMTM3, CMTM2, CKLF, CMTM1, CKLF-CMTM1, SF3B3, ZNF423, DYNC1LI2, PVT1, SHCBP1, MIR1204, CMTM4, MIR1972-1, MIR1972-2, PDXDC2P-NPIPB14P, MIR548W,
ABCC12, NETO2, ABCC11, HDIP1, ANKRD26P1, MIR3680-1, MIR3680-2, CCND2, CNTNAP4, UBE2MP1, ORC6, MYLK3, VPS35, DNAJA2, GPT2, RUNX1T1, TMEM231, ITFG1, CHST5, MYC, RNA5SP411, LINC02167, CTSLP2, CXXC4, PHKB,
CLEC18B, RBL2, LINC01085, THSD7B, HSP90AB2P, CPEB2-DT, HYDIN, CPEB2, LINC01096, LINC01097, NKX3-2, MIR5091, RAB28, BOD1L1, PDPR, KRT16P2

Low copy number (224):
GINM1 KATNA1 SPRED1 LATS1 EAF1 IGSF11-AS1 STAG1 MID1IP1 IGSF11 COL8A1 ABI3BP RNF220 OLFML1 GUCY2GP PBX1 PIWIL1 CPVL MGAT4A RPTOR TENM1 MYO18B NEK1 UNC80 MYL1 MAGI2
ZDHHC11 FBXO17 MRPS12 SARS2 FBXO27 ATIC FN1 ACADL KANSL1L CDYL2 RINL CCER2 ECH1 NFKBIB SIRT2 HNRNPL SLC1A7 LOC100130451 LANCL1 HMGB4 MEGF9 CDK5RAP2 RASGRP4 SPRED3 GGN
TSLIG3C PSMD8 VWC2L-IT1 FBXO46 IFI44L GNAI1 CSMD2-AS1 MIR548F2 CAPN12 DKK2 GIPR SNRPD2 QPCTL LOC100288842 PSMD5 SLCO3A1 C19orf33 YIF1B KCNK6 CATSPERG BARD1 VWC2L CPS1-IT1 CPS1 LGALS7B
SIX5 LOC388553 LGALS4 EIF3K MIR4776-2 MIR4776-1 FBXW2 CUTALP IARS1 PHF19 LMTK1 LGALS7 ACTN4 MAP4K1 C5 TRAF1 FAM163B HACD2 BRD3OS TYW3 LINC00474 CNTRL BRINP1 PTCHD1-AS RYR1
TRIM32 SNORA70C SELENOW TPRX1 NOP53 SNORD23 TLR4 RAB14 ANKRD33B ATP1A4 ABCA12 IKZF2 OXR1 ADAMTSL2 RNU6ATAC EMCN DBH EHD2 CRX RHOV DLGAP3 PEMT CHAC1 DLL4 VPS18
SARDH TRAPPC9 WDR5 BRD3 CRYZ ZMYM1 GOLGA3 SPINT1 FLVCR2 ZMYM6 DISP2 GJB3 GJA4 GJB4 GJB5 SMIM12 PPP1R14D PHGR1 CCDC9B PAK6-AS1 PAK6 ANKRD63 PLCB2 LOC653160 TMEM35B
RPUSD2 IVD KNSTRN MRPL42P5 BAHD1 CHST14 LOC388692 EXD1 TMCO5A FMNL2 BATF THBS1 BUB1B SRP14 SRP14-DT LTK RPAP1 JMJD7 KNL1 RAD51-AS1 RMDN3 GCHFR RAD51 C15orf62 DNAJC17
ZFYVE19 CHP1 OIP5-AS1 INO80 LINC02915 NDUFAF1 TRIM14 ANKS6 GPR176 JMJD7-PLA2G4B MIR4310 PLA2G4B ITPKA TYRO3 MIR626 MGA CCDC32 EPB42 TMEM62 CCNDBP1 MIR627 OIP5 CDC73 NUSAP1 RTF1
RIOX1 FSIP1 BMF FAM86B1 LOC100506422 MAPKBP1 UBR1 TSLIG3B RASGRP1 LINC02694 HAUS2 STARD9 LRRC57 CDAN1 SNAP23 TTBK2 VPS39 GANC TMEM87A TBC1D2 ICA1 ZNF106 CAPN3 VIRMA
